Disease: epidermolysis bullosa simplex
Species: Mus musculus
Database: Alliance of Genome Resources disease annotations
Description: An epidermolysis bullosa that is characterized by recurrent blistering at the level of the epidermis secondary to minor trauma, which can cause limited wounds, dehydration, electrolyte abnormalities, severe infection, among other issues, and has material basis in mutation in the KRT5, KRT14, or PLEC genes, which encode keratin and plectin proteins that provide resilience in skin.
Identifier: DOID:4644
Synonyms: Epidermolysis Bullosa Simplex, Cockayne Touraine Type
Parent terms: is a epidermolysis bullosa
Child terms with annotated genes: generalized severe epidermolysis bullosa simplex 1A (2); epidermolysis bullosa simplex 5A Ogna type (1); epidermolysis bullosa simplex 1C (1); generalized intermediate epidermolysis bullosa simplex 1B (1); epidermolysis bullosa simplex with muscular dystrophy (1); epidermolysis bullosa simplex 2F with mottled pigmentation (1)
Evidence codes: IEA electronic annotation; TAS traceable author statement

Associated genes (8):
- Klhl24 (kelch-like 24): implicated via orthology, IEA based on KLHL24 (Hsa)
- Plec (plectin): implicated via orthology, IEA based on PLEC (Hsa)
- Dst (dystonin): implicated via orthology, IEA based on DST (Hsa)
- Exph5 (exophilin 5): implicated via orthology, IEA based on EXPH5 (Hsa)
- Cd151 (CD151 antigen): implicated via orthology, IEA based on CD151 (Hsa)
- Krt14 (keratin 14): implicated, TAS (Krt14<tm1Der>) PMID:11157990; TAS (Krt14<tm1Efu>) PMID:7539810 | implicated via orthology, IEA based on KRT14 (Hsa)
- Mmp9 (matrix metallopeptidase 9): marker via orthology, IEA based on MMP9 (Hsa)
- Krt5 (keratin 5): implicated via orthology, IEA based on KRT5 (Hsa)
